Gene list: starch grain
Species: Homo sapiens
Database: Harmonizome dataset COMPARTMENTS Text-mining Protein Localization Evidence Scores
Description: Plant storage body for amylose and amylopectin, 1-100um in diameter. Also contains small amounts of enzymes, amino acids, lipids and nucleic acids. The shape of the grain varies widely amongst species, but is often spherical or disk-shaped. (Gene Ontology, GO_0043036)
Set type: cellular component
Association: protein-cellular component associations from automated text-mining of biomedical literature
Measurement: association by text-mining

Genes (69):
AMY1A, AMY1C, AMY1B, AMY2A, GPI, MPG, LOXL1, CRYGD, SBDS, PYGB, PYGL, PYGM, UGP2, DPP8, IQUB, TFDP3, LTB, SFTPD, EPM2A, HNMT, ISCA2, TRAPPC4, AGA, AJAP1, PDC,
PLBD2, DPP9, GANAB, MGAM, CSAD, FBP1, GBE1, PAPSS1, ATN1, DCT, MGST1, HLA-DMA, PCK2, PCK1, LSM4, IGBP1, GANC, TXN, KIR2DL3, PDCL, SOD2, BDH1, GLUL, KIR2DL1, HK1,
GPX2, SACS, CAT, GLUD1, GPX3, GIP, GLE1, GLO1, SOCS2, TMPRSS15, RBSN, ASPH, AGPS, TKT, TREH, GUSB, INS, NOTCH2NLA, NOTCH2
